Delphinus tropicalis: curated Gene Ontology annotations
Source: UniProt-GOA
Evidence codes: ISS sequence or structural similarity

mitochondrial inner membrane (cellular component, GO:0005743)
- MT-CYB (Cytochrome b): located in, ISS
